cyclin-dependent protein kinase activating kinase holoenzyme complex (GO:0019907)
Homo sapiens, miEAA, GO Annotations indirect mature

microRNAs (5):
- hsa-miR-1301-3p
- hsa-miR-423-3p
- hsa-miR-98-5p
- hsa-miR-26b-5p
- hsa-miR-199a-3p
